# erythroleukemia cell

Organism: Mus musculus
Source: TISSUES (Jensen lab), knowledge channel; confidence from 1 to 5
Aspect: BrendaTissueOBO

Cancer cell of the blood-forming tissues in which large numbers of immature, abnormal red blood cells are found in the blood and bone marrow.

Genes annotated directly: confidence 4, UniProtKB-RC (16):
Abcb10, Afg3l1, Ate1, Cnot9, Ddx19a, Ddx3x, Ddx3y, Dnmt1, Eif2ak1, Epor, Gpsm1, Ik, Ppox, Smarca5, Tfr2, Zfpm1

Identifier: BTO:0000426
Parent terms: is a bone marrow cancer cell; is a leukemia cell
